Relations of Homo sapiens TSPOAP1 in curated interaction databases, through Pathway Commons

TSPOAP1 interacts with ADAM19 (IntAct) [PMID 25825872]; ANKRD11 (BioGRID) [PMID 24722188]; ARNT2 (BioGRID) [PMID 24722188]; BEND5 (BioGRID) [PMID 24722188]; CACNA1A (IntAct/BioGRID) [PMID 21078624]; CADPS2 (BioGRID) [PMID 24722188]; CASS4 (IntAct) [PMID 31413325]; CD244 (IntAct/BioGRID) [PMID 26186194, 28514442, 33961781]; CEP170 (IntAct) [PMID 35709258]; CEP76 (BioGRID) [PMID 24722188]; DISC1 (BioGRID) [PMID 24722188]; DLGAP2 (BioGRID) [PMID 24722188]; DLX2 (BioGRID) [PMID 24722188]; EPHA4 (IntAct) [PMID 31413325]; GPRASP2 (BioGRID) [PMID 24722188]; H1-2 (IntAct/BioGRID) [PMID 30021884]; H2BC5 (IntAct/BioGRID) [PMID 30021884]; KHDRBS1 (BioGRID) [PMID 22745667]; KIF1A (BioGRID) [PMID 24722188]; MVP (BioGRID) [PMID 24722188]; NDE1 (BioGRID) [PMID 24722188]; RAPGEF4 (BioGRID) [PMID 24722188]; REL (BioGRID) [PMID 24722188]; TCF4 (BioGRID) [PMID 24722188]; TSC22D4 (BioGRID) [PMID 24722188].
TSPOAP1 interacts with TSPO (BioGRID/HPRD) [PMID 9915832].